# increased long tract gene conversion

Organism: Schizosaccharomyces pombe
Source: PomBase single-locus phenotype annotations

A DNA recombination phenotype observed in the vegetative growth phase of the life cycle in which the occurrence of long tract gene conversion is increased.

Genes whose perturbation gives this phenotype (4):
- rad51 (RecA family recombinase RAD51): rad51delta (deletion, reporter gene assay) PMID:17304215
- rad57 (DNA recombination mediator, RecA family ATPase Rad57/Rhp57): rad57delta (deletion, reporter gene assay) PMID:17304215
- sfr1 (DNA recombination mediator Sfr1): sfr1delta (deletion, reporter gene assay) PMID:17304215
- swi5 (protein Swi5): swi5delta (deletion, reporter gene assay) PMID:17304215

Identifier: FYPO:0000199
Synonyms: DNA recombination defects, long tract gene conversion, increased; increased long tract gene conversion during vegetative growth
Parent terms: is a abnormal DNA recombination during vegetative growth
